# hair

Organism: Homo sapiens
Source: TISSUES (Jensen lab), knowledge channel; confidence from 1 to 5
Aspect: BrendaTissueOBO

1: A slender threadlike outgrowth of the epidermis of an animal; especially: one of the usually pigmented filaments that form the characteristic coat of a mammal. 2: The hairy covering of an animal or a body part; especially: the coating of hairs on a human head.

Genes annotated directly: confidence 4, UniProtKB-RC (59):
- KRT31 (keratin 31)
- KRT32 (keratin 32)
- KRT33B (keratin 33B)
- KRT35 (keratin 35)
- KRTAP10-1 (keratin associated protein 10-1)
- KRTAP10-10 (keratin associated protein 10-10)
- KRTAP10-11 (keratin associated protein 10-11)
- KRTAP10-12 (keratin associated protein 10-12)
- KRTAP10-2 (keratin associated protein 10-2)
- KRTAP10-3 (keratin associated protein 10-3)
- KRTAP10-4 (keratin associated protein 10-4)
- KRTAP10-5 (keratin associated protein 10-5)
- KRTAP10-6 (keratin associated protein 10-6)
- KRTAP10-7 (keratin associated protein 10-7)
- KRTAP10-8 (keratin associated protein 10-8)
- KRTAP10-9 (keratin associated protein 10-9)
- KRTAP12-1 (keratin associated protein 12-1)
- KRTAP12-2 (keratin associated protein 12-2)
- KRTAP12-3 (keratin associated protein 12-3)
- KRTAP12-4 (keratin associated protein 12-4)
- KRTAP13-1 (keratin associated protein 13-1)
- KRTAP13-2 (keratin associated protein 13-2)
- KRTAP13-4 (keratin associated protein 13-4)
- KRTAP15-1 (keratin associated protein 15-1)
- KRTAP19-1 (keratin associated protein 19-1)
- KRTAP19-2 (keratin associated protein 19-2)
- KRTAP19-3 (keratin associated protein 19-3)
- KRTAP19-4 (keratin associated protein 19-4)
- KRTAP19-5 (keratin associated protein 19-5)
- KRTAP19-6 (keratin associated protein 19-6)
- KRTAP19-7 (keratin associated protein 19-7)
- KRTAP19-8 (keratin associated protein 19-8)
- KRTAP20-1 (keratin associated protein 20-1)
- KRTAP20-2 (keratin associated protein 20-2)
- KRTAP20-3 (keratin associated protein 20-3)
- KRTAP20-4 (keratin associated protein 20-4)
- KRTAP21-1 (keratin associated protein 21-1)
- KRTAP21-2 (keratin associated protein 21-2)
- KRTAP22-1 (keratin associated protein 22-1)
- KRTAP22-2 (keratin associated protein 22-2)
- KRTAP24-1 (keratin associated protein 24-1)
- KRTAP25-1 (keratin associated protein 25-1)
- KRTAP26-1 (keratin associated protein 26-1)
- KRTAP27-1 (keratin associated protein 27-1)
- KRTAP5-1 (keratin associated protein 5-1)
- KRTAP5-10 (keratin associated protein 5-10)
- KRTAP5-11 (keratin associated protein 5-11)
- KRTAP5-2 (keratin associated protein 5-2)
- KRTAP5-3 (keratin associated protein 5-3)
- KRTAP5-4 (keratin associated protein 5-4)
- KRTAP5-5 (keratin associated protein 5-5)
- KRTAP5-6 (keratin associated protein 5-6)
- KRTAP5-7 (keratin associated protein 5-7)
- KRTAP5-8 (keratin associated protein 5-8)
- KRTAP5-9 (keratin associated protein 5-9)
- KRTAP6-1 (keratin associated protein 6-1)
- KRTAP6-3 (keratin associated protein 6-3)
- KRTAP8-1 (keratin associated protein 8-1)
- TYRP1 (tyrosinase related protein 1)

Identifier: BTO:0001501
Parent terms: part of epidermis
Child terms with annotated genes: hair root (55)
